negative regulation of ductus arteriosus closure
Mus musculus, Gene Ontology annotations

Any process that stops, prevents or reduces the frequency, rate or extent of ductus arteriosus closure.

Identifier: GO:1904336
Synonyms: down regulation of ductus arteriosus closure; down-regulation of ductus arteriosus closure; downregulation of ductus arteriosus closure
Parent terms: is a regulation of ductus arteriosus closure; is a negative regulation of artery morphogenesis
Regulates: negatively regulates ductus arteriosus closure
Aspect: biological process
Evidence codes: ISO sequence orthology

Genes annotated directly (1):
- Ptger4 (prostaglandin E receptor 4 (subtype EP4)): involved in, ISO
